Organism: Homo sapiens
Source: ChEA3, Enrichr query co-occurrence library
Content: the 300 genes that most often appear with the factor in gene lists submitted for enrichment analysis

Co-occurring genes (294):
EGR1, AURKB, TINAGL1, FOS, CXCL10, BHLHE40, CPA4, CHD6, SLC6A2, CADPS2, MOCOS, LGALS12, NCOA3, ANK1, ATF3, CELSR1, PLPPR3, EGR2, ALX4, PTP4A3, TBX1, FZD9, VSIG2, NR4A3, CACNA1A,
LOXL2, DPP6, CD200R1, DDX4, MMP25, SOAT2, NR4A2, LPAR1, GDF15, TBR1, EGR3, NPPC, MELTF, LHX6, NR5A2, PPARG, HOXA5, ELAVL2, HSF5, CYP1B1, GATA3, RBM46, POU4F1, FOSB, OSER1,
DLEC1, MRTFA, WNT2B, KLF4, NPTX2, C1QTNF1, GBX2, PHACTR3, LHFPL3, CDH19, PTGS2, HOOK2, NAPSA, DLGAP2, PAEP, MAFB, HOOK1, INSM1, PXDN, PCDHB16, IGFBP3, SMIM29, STAG3, DDIT4, MAEL,
PAX6, TFCP2L1, DDR2, PAX7, ALX1, KCNMA1, EFNA2, ZBTB16, ANKS1B, HIC1, CCL2, IGF2BP1, OBSCN, AHRR, CCN2, SERPINB8, AJAP1, ABCA13, FOXA1, POU3F3, CHEK2, RUNX2, SALL3, DPYSL2, TEX14,
CDKN1A, FBF1, STAT4, HECA, KIT, DMTF1, ASIC2, FGFR1, TRPM2, RUNX1, SGK1, FOXG1, TRIM36, DUSP5, PITX2, ASCL2, PTPN20, TCP11, FMO4, LHX2, POU4F2, FOXC2, EOMES, ONECUT2, PAX8,
LEF1, EPAS1, LGALSL, SLC25A31, CXXC1, PKN1, EDN1, LRIG1, GFI1, PRKCSH, ZFHX3, BCL11A, FGF18, CEBPD, TNXB, LMX1A, BFSP1, MECOM, PRDM16, CPAMD8, TNFAIP2, DHX15, HOXD10, TBX3, RFX4,
PGF, GDNF, CYP21A2, MYO3A, EN2, PLAGL1, PRDM1, FSTL4, IKZF3, NR1D1, RORA, FOXC1, MAP3K8, FAT4, PCDH17, RASD1, COLEC11, IL6, VGF, CREB5, ONECUT1, YBX2, TDRD9, NOL3, SPAG6,
SIM2, MSX1, RYR1, BDNF, RBMXL2, FST, FMN2, ADCY10, SYCP2, MMP9, CPEB1, POU2F3, POPDC1, SLURP1, ADAMTS5, ESRRG, RUNX1T1, PGR, FADS1, OSR2, IFIT3, NRXN2, FOXA2, DLX5, IKZF1,
STC2, EBF2, FOSL1, DMRT1, SGK3, HHAT, ALDH1A2, TRHDE, LRP2, SFRP2, POU3F1, GPR50, RGS18, FEV, LRP1B, THBS1, FLT3, GATA2, IRF8, PKIB, GTPBP4, SP8, TNFSF11, NRXN1, CACNA1B,
NEB, NR5A1, TNC, MN1, FCGBP, ADM, BIRC3, CYP1A1, MMP13, SOX3, ARID5B, SIM1, HNF1B, SOX17, HOXD1, HORMAD1, DMRTB1, CACNA1C, SCUBE2, UNC5D, BARX2, MMP10, DOCK2, PAX9, PTGER2,
FBN2, IL33R, PIWIL1, SOX14, TLX3, SOX9, PAX3, KCNB1, DMRTA2, CCDC158, NAV2, KLF2, TRANK1, GRIK5, MYCN, IRX4, IRF4, MOV10L1, SIX3, EN1, HOXD11, FRZB, ADH7, CASZ1, NLRP6,
DDX11, CSTB, KHSRP, GATA4, PIWIL2, OTX2, CDH18, SP5, GNAS, TBX15, JUN, FOXD3, STK31, NRG1, SALL1, GRB10, SCN8A, SOX8, CBFA2T3

Transcription factor: SOX30 (SRY-box transcription factor 30)
